# stereocilium

Organism: Rattus norvegicus
Source: Gene Ontology annotations
Aspect: cellular component
Evidence codes: IBA biological aspect of ancestor; IDA direct assay; IEA electronic annotation; ISO sequence orthology; ISS sequence or structural similarity

An actin-based protrusion from the apical surface of auditory and vestibular hair cells and of neuromast cells. These protrusions are supported by a bundle of cross-linked actin filaments (an actin cable), oriented such that the plus (barbed) ends are at the tip of the protrusion, capped by a tip complex which bridges to the plasma. Bundles of stereocilia act as mechanosensory organelles.

Genes annotated directly (21):
- Loxhd1 (lipoxygenase homology PLAT domains 1): is active in, IBA | located in, ISO
- Stx4 (syntaxin 4): located in, ISS; IEA; ISO
- Minar2 (membrane integral NOTCH2 associated receptor 2): is active in, ISO
- Eps8 (EGFR pathway substrate 8, signaling adaptor): located in, ISS; IEA; ISO
- Pvalb (parvalbumin): located in, IDA PMID:16120789
- Pls3 (plastin 3): located in, IDA PMID:12378542
- Ocm (oncomodulin): located in, IDA PMID:16120789
- Myo7a (myosin VIIA): is active in, ISO | located in, ISO
- Calb1 (calbindin 1): located in, IDA PMID:16120789; IEA
- Piezo1 (piezo-type mechanosensitive ion channel component 1): located in, ISS; ISO
- Adgrv1 (adhesion G protein-coupled receptor V1): is active in, IBA; ISO | located in, IDA PMID:16301216
- Calb2 (calbindin 2): located in, IDA PMID:16120789; IEA
- Ush1c (USH1 protein network component harmonin): is active in, ISO | located in, IDA PMID:16301216; ISO
- Cib2 (calcium and integrin binding family member 2): is active in, IBA | located in, ISS; IEA; ISO
- Pcdh15 (protocadherin related 15): is active in, ISO | located in, IEA; ISO
- Slc4a7 (solute carrier family 4 member 7): located in, IDA PMID:16301216; IEA
- Ush2a (usherin): located in, IDA PMID:16301216; IEA; ISO
- Ripor2 (RHO family interacting cell polarization regulator 2): located in, IDA PMID:24958875; IEA; ISO
- Tprn (taperin): located in, ISS; IEA; ISO
- Grxcr1 (glutaredoxin and cysteine rich domain containing 1): is active in, IBA | located in, IEA; ISO
- Whrn (whirlin): located in, IDA PMID:16434480; ISS; IEA; ISO

Genes annotated directly: located in, IEA (12):
Espnl Myo3a Morn4 Ptprq Mpp1 Myo3b Adcy6 Homer2 Eps8l2 Elmod3 Osbpl2 Fchsd2

Genes annotated directly: located in, ISO (15):
Ankrd24, Bbs2, Cdh23, Clrn1, Dock4, Myo1c, Nherf1, Nherf2, Piezo2, Pls1, Prom1, Rhoc, Triobp, Twf2, Zswim6

Genes annotated directly: located in, IEA; ISO (12):
- Atp8b1 (ATPase phospholipid transporting 8B1)
- Clic5 (CLIC family member 5)
- Espn (espin)
- Fscn2 (fascin actin-bundling protein 2, retinal)
- Ift20 (intraflagellar transport 20)
- Myo15a (myosin XVA)
- Pafah1b1 (platelet-activating factor acetylhydrolase 1b, regulatory subunit 1)
- Pdzd7 (PDZ domain containing 7)
- Rdx (radixin)
- Tmc1 (transmembrane channel-like 1)
- Tmc2 (transmembrane channel-like 2)
- Tspear (thrombospondin-type laminin G domain and EAR repeats)

Further genes annotated to more specific terms (10):
Cacna1b, Cdc14a, Ceacam16, Coro1a, Grxcr2, Lhfpl5, Pjvk, Pkhd1l1, Strc, Vezt

Identifier: GO:0032420
Parent terms: is a neuron projection; is a actin-based cell projection; part of stereocilium bundle
Child terms with annotated genes: stereocilium tip (21); stereocilium membrane (7); stereocilium shaft (3); stereocilium base (8)
